Organism: Homo sapiens
Source: Enrichr library Azimuth Cell Types 2021
Set type: marker genes of a cell type
Resource: https://azimuth.hubmapconsortium.org/

Genes (10):
CD3D, CD3G, GZMH, KIR3DL2, KLRC1, KLRC2, TRDC, TRDV1, TRGC1, ZNF683

Gene list: Gamma-Delta T 2 CL0000798
